# import across plasma membrane

Organism: Drosophila melanogaster
Source: Gene Ontology annotations
Aspect: biological process
Evidence codes: IMP mutant phenotype

The directed movement of some substance from outside of a cell, across the plasma membrane and into the cytosol.

Genes annotated directly (1):
- Sln (Silnoon): involved in, IMP PMID:35177854

Further genes annotated to more specific terms (57):
- ATP7 (ATP7)
- Atpalpha (Na pump alpha subunit)
- bdg (bedraggled)
- Ca-alpha1D (Ca[2+]-channel protein alpha[[1]] subunit D)
- cac (cacophony)
- CarT (Carcinine transporter)
- CD98hc (CD98 heavy chain)
- CG11703 (uncharacterized protein)
- CG13077 (uncharacterized protein)
- CG13078 (uncharacterized protein)
- CG15279 (uncharacterized protein)
- CG16700 (uncharacterized protein)
- CG1698 (uncharacterized protein)
- CG2930 (uncharacterized protein)
- CG33310 (uncharacterized protein)
- CG43066 (uncharacterized protein)
- CG4476 (uncharacterized protein)
- CG4991 (uncharacterized protein)
- CG5157 (uncharacterized protein)
- CG5250 (uncharacterized protein)
- CG5535 (uncharacterized protein)
- CG7255 (uncharacterized protein)
- CG8850 (uncharacterized protein)
- CG9444 (uncharacterized protein)
- Fer1HCH (Ferritin 1 heavy chain homologue)
- Fer2LCH (Ferritin 2 light chain homologue)
- foi (fear-of-intimacy)
- GlyT (Glycine transporter)
- iav (inactive)
- ine (inebriated)
- Irk1 (Inwardly rectifying potassium channel 1)
- Irk2 (Inwardly rectifying potassium channel 2)
- Irk3 (Inwardly rectifying potassium channel 3)
- JYalpha (JYalpha)
- KaiR1D (Kainate-type ionotropic glutamate receptor subunit 1D)
- List (Lithium-inducible SLC6 transporter)
- Mco4 (Multicopper oxidase 4)
- Mid1 (Mid1)
- NAAT1 (Nutrient Amino Acid Transporter 1)
- nan (nanchung)
- Nhe2 (Na[+]/H[+] hydrogen exchanger 2)
- Nhe3 (Na[+]/H[+] hydrogen exchanger 3)
- nrv1 (nervana 1)
- nrv2 (nervana 2)
- nrv3 (nervana 3)
- Ntl (Neurotransmitter transporter-like)
- sand (sandman)
- slif (slimfast)
- Smvt (Sodium-dependent multivitamin transporter)
- tadr (torn and diminished rhabdomeres)
- yin (yin)
- Zip42C.1 (Zinc/iron regulated transporter-related protein 42C.1)
- Zip42C.2 (Zinc/iron regulated transporter-related protein 42C.2)
- Zip48C (Zinc/iron regulated transporter-related protein 48C)
- Zip71B (Zinc/iron regulated transporter-related protein 71B)
- Zip88E (Zinc/iron regulated transporter-related protein 88E)
- Zip89B (Zinc/iron regulated transporter-related protein 89B)

Identifier: GO:0098739
Parent terms: is a transmembrane transport; is a import into cell
Child terms with annotated genes: amino acid import across plasma membrane (18); carbohydrate import across plasma membrane (1); inorganic ion import across plasma membrane (34); oligopeptide import across plasma membrane (3); carcinine import across plasma membrane (1)
